Leishmania infantum: curated Gene Ontology annotations
Source: UniProt-GOA
Evidence codes: EXP inferred from experiment; IDA direct assay; IPI physical interaction; ISS sequence or structural similarity

cytoplasmic translational elongation (biological process, GO:0002182)
- LINJ_17_0090 (Elongation factor 1-alpha): involved in, IDA PMID:17397800

cytoskeleton organization (biological process, GO:0007010)
- KMP-11B (Kinetoplastid membrane protein 11B): involved in, ISS
- KMP-11C (Kinetoplastid membrane protein 11C): involved in, ISS

effector-mediated suppression of host innate immune response (biological process, GO:0140403)
- LINJ_17_0090: involved in, IDA PMID:12384497

ribosomal small subunit biogenesis (biological process, GO:0042274)
- RPS6 (Small ribosomal subunit protein eS6): involved in, ISS

cytoplasm (cellular component, GO:0005737)
- LinJ07.0210 (Anamorsin homolog): located in, ISS
- RPS6: located in, ISS
- LINJ_05_0060 (Major vault protein): located in, ISS

cytosol (cellular component, GO:0005829)
- LINJ.12.0730 (Probable flavin mononucleotide-dependent alkene reductase): located in, IDA PMID:27812217

endoplasmic reticulum (cellular component, GO:0005783)
- LPG3 (Endoplasmin homolog): located in, ISS

host cell cytosol (cellular component, GO:0044164)
- LINJ_17_0090: located in, IDA PMID:12646217; located in, IDA PMID:12384497

microtubule cytoskeleton (cellular component, GO:0015630)
- KMP-11B: located in, ISS
- KMP-11C: located in, ISS

mitochondrial intermembrane space (cellular component, GO:0005758)
- LinJ07.0210: located in, ISS

nucleus (cellular component, GO:0005634)
- JBP1 (Thymine dioxygenase JBP1): located in, ISS
- LINJ_05_0060: located in, ISS
- JBP2 (Thymine dioxygenase JBP2): located in, ISS

small-subunit processome (cellular component, GO:0032040)
- RPS6: part of, ISS

calmodulin binding (molecular function, GO:0005516)
- LINJ_17_0090: enables, IDA PMID:12384497

identical protein binding (molecular function, GO:0042802)
- TDR1 (Thiol-dependent reductase 1): enables, IPI with UniProtKB:A4I8P2 PMID:22753509

methionine adenosyltransferase activity (molecular function, GO:0004478)
- METK (S-adenosylmethionine synthase): enables, EXP PMID:11698393

oxidoreductase activity, acting on the CH-CH group of donors, NAD or NADP as acceptor (molecular function, GO:0016628)
- LINJ.12.0730: enables, IDA PMID:27812217

protein tyrosine phosphatase activator activity (molecular function, GO:0008160)
- LINJ_17_0090: enables, IDA (has input UniProtKB:P29351) PMID:12384497

thymine dioxygenase activity (molecular function, GO:0050341)
- JBP1: enables, ISS
- JBP2: enables, ISS
